Gene list: virus
Species: Homo sapiens
Database: Harmonizome dataset Phosphosite Textmining Biological Term Annotations
Set type: biological term
Association: protein-biological term associations by occurrence of biological term in abstracts of publications describing phosphosite on protein
Measurement: association by text-mining

Genes (164):
ABL1 ACACA AIP AKT1 APC APOBEC3G AR ATF2 ATM ATR BAD BANF1 BANP BCL2 CAMK2A CAV1 CCR5 CD1D CD28 CDC25C CDK1 CDK9 CDKN1B CERT1 CHEK1
CHEK2 CHUK CREB1 CREM CSNK1A1 CSNK2A1 CSNK2B DDX3X DOK1 DUSP3 EEF1D EIF2AK2 EIF2S1 EIF4E EIF4EBP1 ERF ESR1 EWSR1 FCRL6 FLI1 FOXO1 FOXO3 FYN GFPT1 GLUL
GRIA1 GRID2 GSK3B H2AX H3C1 HAVCR2 HMGA1 HNRNPK HSP90AB1 IFI16 IFIH1 IGF1R IKBKB IKBKG ILF3 INSR IRF3 IRF4 IRF5 IRF7 IRS1 ITCH JAK1 JUN KAT5
KCNB1 KRT18 KRT8 LCK LMNA MAP2K1 MAP2K2 MAP3K3 MAPK1 MAPK14 MAPK3 MAPK8 MAPKAPK2 MCM2 MDM2 MERTK MTOR MVB12A MYB MYCN NCF1 NFKB2 NFKBIA NOS3 NPM1
NR3C1 OSBP PACS1 PAK1 PAK2 PDGFRA PDX1 PGR PHB1 PI4KB PIK3R2 PLA2G4A PLN POLR2A PPP1R12A PRKAA1 PRKCD PRKD1 PRKG2 PRKRA PSIP1 PTEN PTK2 PTK2B PXN
RAF1 RARA RB1 RCHY1 RELA RET RIGI RPS6 RPS6KB1 SAMHD1 SHC1 SLAMF1 SLC1A2 SNAP25 SNCA SP1 SPI1 SRC SRF SSB STAT1 STAT2 STAT3 STAT4 STAT5A
STAT5B STAT6 STMN1 TAB1 TAL1 TCEAL1 TP53 TP53BP1 TSC2 TYK2 VASP VIM XIAP ZC3HAV1
